Gene set: nap1l1
Organism: Homo sapiens
Source: Harmonizome dataset GeneRIF Biological Term Annotations
Set type: biological term
Association: gene-biological term associations from literature-supported statements describing functions of genes
Measurement: association by literature curation
nucleosome assembly protein 1-like 1. This gene encodes a member of the nucleosome assembly protein (NAP) family. This protein participates in DNA replication and may play a role in modulating chromatin formation and contribute to the regulation of cell proliferation. Alternative splicing results in multiple transcript variants encoding different isoforms; however, not all have been fully described. [provided by RefSeq, Apr 2015] (NCBI Entrez Gene Database, 4673)

Genes (4):
- DGKZ (diacylglycerol kinase zeta)
- NAP1L1 (nucleosome assembly protein 1 like 1)
- NAP1L2 (nucleosome assembly protein 1 like 2)
- NAP1L4 (nucleosome assembly protein 1 like 4)
